Organism: Mus musculus
Source: miEAA, GO Annotations indirect mature

microRNAs (2):
- mmu-miR-26a-5p
- mmu-miR-320-3p

microRNA set: steroid catabolic process (GO:0006706)
